Relations of Homo sapiens PHB2 in curated interaction databases, through Pathway Commons

PHB2 interacts with AAR2 (BioGRID) [PMID 28515276]; AARS2 (BioGRID) [PMID 34079125]; AATF (BioGRID) [PMID 31363146]; ABCB1 (IntAct) [PMID 17353931]; ACAD9 (BioGRID) [PMID 32877691]; ACE2 (BioGRID) [PMID 36057605]; ACOT2 (BioGRID) [PMID 34079125]; ACTB (BioGRID) [PMID 31536960]; ACTC1 (BioGRID) [PMID 30890647]; ADAM15 (HPRD) [PMID 16374509]; ADRB2 (BioGRID) [PMID 23798571]; AEBP2 (IntAct/BioGRID) [PMID 30021884]; AFG3L2 (BioGRID) [PMID 26344197, 34079125]; AFP (IntAct/BioGRID) [PMID 21988832]; AGO1 (IntAct) [PMID 17932509]; AGO2 (IntAct) [PMID 17932509]; AGO3 (IntAct/BioGRID) [PMID 19167051]; AGPS (BioGRID) [PMID 31536960]; AGR2 (BioGRID) [PMID 30575818]; AHCY (IntAct) [PMID 28877994]; AIFM1 (BioGRID) [PMID 34079125]; AKAP1 (IntAct/BioGRID) [PMID 26496610, 34079125]; AKT1 (BioGRID/HPRD) [PMID 15173318]; AMER1 (IntAct/BioGRID) [PMID 30021884]; ANKRA2 (IntAct/BioGRID) [PMID 25752541].
PHB2 interacts with ANKRD34C (BioGRID) [PMID 31536960]; ANKRD55 (BioGRID) [PMID 31620119]; APOE (BioGRID) [PMID 31536960]; APOO (BioGRID) [PMID 32877691]; APOOL (BioGRID) [PMID 34079125]; AR (BioGRID) [PMID 32814769]; ARF6 (BioGRID) [PMID 34079125]; ARFGEF3 (BioGRID) [PMID 19496786, 24051437, 26052702, 28555617]; ARMC7 (BioGRID) [PMID 26472760]; ASB14 (BioGRID) [PMID 24337577]; ASB17 (BioGRID) [PMID 24337577]; ASXL1 (BioGRID) [PMID 36180891]; ASXL2 (BioGRID) [PMID 36180891]; ASXL3 (BioGRID) [PMID 36180891]; ATAD3A (IntAct/BioGRID) [PMID 22453275, 26344197, 34079125]; ATAD3B (BioGRID) [PMID 26344197, 34079125]; ATF2 (IntAct/BioGRID) [PMID 22304920]; ATG12 (BioGRID) [PMID 34079125]; ATG13 (BioGRID) [PMID 35545034]; ATG16L1 (BioGRID) [PMID 30196744, 37689310]; ATG2A (BioGRID) [PMID 20562859]; ATL3 (BioGRID) [PMID 26344197]; ATP5F1A (BioGRID) [PMID 31536960]; ATP5F1B (BioGRID) [PMID 31536960, 34079125]; ATP5F1C (BioGRID) [PMID 31536960].
PHB2 interacts with ATP5MG (BioGRID) [PMID 26344197]; ATP5PD (BioGRID) [PMID 31536960]; ATP5PO (BioGRID) [PMID 31536960]; ATP6V1A (BioGRID) [PMID 31536960]; ATP6V1C1 (BioGRID) [PMID 26344197]; ATXN10 (IntAct) [PMID 17353931]; ATXN3 (BioGRID) [PMID 30455355]; ATXN7L2 (IntAct/BioGRID) [PMID 30021884]; B3GNT7 (BioGRID) [PMID 33961781]; BCAP31 (BioGRID) [PMID 31536960]; BCKDHA (BioGRID) [PMID 31536960]; BCL6 (BioGRID) [PMID 35008187]; BGLT3 (BioGRID) [PMID 32347575]; BIRC3 (BioGRID) [PMID 30948266]; BIRC6 (BioGRID) [PMID 34079125]; BLK (IntAct/BioGRID) [PMID 25852190]; BMI1 (IntAct) [PMID 34316702]; BRCA1 (BioGRID) [PMID 22990118]; BRD1 (IntAct/BioGRID) [PMID 27142060]; BRD4 (BioGRID) [PMID 31239290, 32416067]; C1QBP (BioGRID) [PMID 22904065, 32877691, 34079125]; C3orf62 (IntAct) [PMID 35016035]; CANX (BioGRID) [PMID 31536960]; CAV1 (IntAct/BioGRID) [PMID 31980649]; CAV2 (IntAct/BioGRID) [PMID 31980649].
PHB2 interacts with CBL (BioGRID) [PMID 36470425]; CCDC47 (BioGRID) [PMID 26344197]; CCDC90B (BioGRID) [PMID 32877691]; CCNF (BioGRID) [PMID 33729478, 36114006]; CD177 (IntAct) [PMID 21193407]; CD274 (BioGRID) [PMID 32941674]; CDC23 (BioGRID) [PMID 34079125]; CDC25B (IntAct/BioGRID) [PMID 17353931]; CDC42 (BioGRID) [PMID 31478661]; CDK2 (BioGRID) [PMID 21319273, 25852190]; CDK7 (BioGRID) [PMID 36042349]; CFTR (IntAct) [PMID 29924966, 36012204]; CHCHD3 (BioGRID) [PMID 34079125]; CHCHD4 (BioGRID) [PMID 34079125]; CHCHD6 (BioGRID) [PMID 34079125]; CHD3 (BioGRID) [PMID 28977666]; CHD4 (BioGRID) [PMID 28977666]; CHMP4B (BioGRID) [PMID 31586073]; CIT (BioGRID) [PMID 31586073]; CKMT1A (BioGRID) [PMID 34079125]; CKMT1B (BioGRID) [PMID 34079125]; CLPB (BioGRID) [PMID 34079125]; CLTC (BioGRID) [PMID 26344197]; COA3 (BioGRID) [PMID 31536960]; COA7 (BioGRID) [PMID 34079125].
PHB2 interacts with COPG1 (IntAct/BioGRID) [PMID 17353931]; CORO1C (BioGRID) [PMID 31536960]; COX15 (BioGRID) [PMID 32877691, 34079125]; COX4I1 (BioGRID) [PMID 26344197, 34079125]; COX5A (BioGRID) [PMID 31536960]; COX5B (BioGRID) [PMID 31536960]; COX6B1 (BioGRID) [PMID 34079125]; COX7A2 (BioGRID) [PMID 31536960]; COX7A2L (BioGRID) [PMID 31536960]; COX7C (BioGRID) [PMID 31536960]; COX8A (BioGRID) [PMID 34079125]; CPOX (BioGRID) [PMID 34079125]; CPT1A (BioGRID) [PMID 31536960]; CRY1 (IntAct) [PMID 23133559]; CS (BioGRID) [PMID 34079125]; CTBP1 (IntAct) [PMID 31041561]; CTCF (BioGRID) [PMID 30459231]; CTNNB1 (IntAct/BioGRID) [PMID 17353931]; CTTN (IntAct) [PMID 28877994]; CUL3 (BioGRID) [PMID 35563538]; CUL4B (BioGRID) [PMID 28225217]; CYB5A (BioGRID) [PMID 31536960]; CYB5B (BioGRID) [PMID 26344197, 34079125]; CYB5R1 (BioGRID) [PMID 31536960]; CYB5R3 (BioGRID) [PMID 31536960].
PHB2 interacts with CYC1 (BioGRID) [PMID 26344197, 31536960, 34079125]; CYCS (IntAct/BioGRID) [PMID 30021884]; CYLD (BioGRID) [PMID 27591049, 31067453]; DCAF4 (BioGRID) [PMID 37689310]; DCK (BioGRID) [PMID 22850745]; DDRGK1 (BioGRID) [PMID 32807901]; DDX20 (IntAct/BioGRID) [PMID 17353931]; DDX24 (BioGRID) [PMID 35864588]; DGKI (IntAct/BioGRID) [PMID 30021884]; DIABLO (BioGRID) [PMID 32877691, 33961781, 34079125]; DNAH12 (BioGRID) [PMID 24337577]; DNAJA3 (BioGRID) [PMID 33957083]; DNAJC11 (BioGRID) [PMID 34079125]; DNAJC15 (BioGRID) [PMID 33957083]; DNAJC19 (BioGRID) [PMID 33957083]; DNAJC28 (BioGRID) [PMID 33957083]; DPP4 (BioGRID) [PMID 34709727]; DUSP6 (IntAct) [PMID 32814053]; DVL2 (BioGRID) [PMID 36398662]; DYNC1H1 (IntAct) [PMID 17353931]; DYRK1A (BioGRID) [PMID 31024071]; E2F1 (BIND) [PMID 12808131]; ECT2 (BioGRID) [PMID 22990118, 31586073]; EED (BioGRID) [PMID 24457600]; EEF2 (BioGRID) [PMID 31536960].
PHB2 interacts with EFTUD2 (BioGRID) [PMID 28515276]; EMC2 (IntAct/BioGRID) [PMID 26496610, 31536960]; EMC4 (BioGRID) [PMID 31536960]; EMC8 (BioGRID) [PMID 31536960]; ENDOG (BioGRID) [PMID 34079125]; EP300 (BioGRID) [PMID 33742100]; EPAS1 (BioGRID) [PMID 23275444]; EPB41 (IntAct) [PMID 17353931]; EPPK1 (IntAct/BioGRID) [PMID 17353931]; ERBB2 (IntAct) [PMID 24189400]; ERI1 (IntAct/BioGRID) [PMID 30021884]; ESR1 (BIND/IntAct/BioGRID/HPRD) [PMID 10359819, 10938099, 12943695, 15140878, 17932104, 24051437 and 2 more]; ESR2 (BioGRID) [PMID 29509190, 36223738]; ESRRB (BioGRID) [PMID 24189400]; ETFA (BioGRID) [PMID 34079125]; EWSR1 (IntAct) [PMID 17353931]; EXD2 (BioGRID) [PMID 34079125]; EZH2 (BioGRID) [PMID 17453341, 36517590]; FAF1 (BioGRID) [PMID 28443643]; FAM136A (BioGRID) [PMID 34079125]; FANCD2 (BioGRID) [PMID 31180492]; FAP (BioGRID) [PMID 26209915]; FBP1 (BioGRID) [PMID 32041737]; FBXO7 (BioGRID) [PMID 27503909]; FGD5 (IntAct/BioGRID) [PMID 30021884, 33762435].
PHB2 interacts with FGFR1OP2 (IntAct/BioGRID) [PMID 26496610]; FHL2 (IntAct/BioGRID) [PMID 18255255]; FKBP8 (BioGRID) [PMID 34079125]; FKBP9 (BioGRID) [PMID 31536960]; FLRT3 (IntAct) [PMID 17353931]; FMNL1 (BioGRID) [PMID 23182705]; FN1 (BioGRID) [PMID 19738201]; FOLR1 (BioGRID) [PMID 34185411]; FTSJ1 (IntAct) [PMID 17353931]; GABARAPL2 (IntAct) [PMID 20562859]; GABRA1 (BioGRID) [PMID 36030824]; GATA4 (BioGRID) [PMID 35182466]; GATD3 (BioGRID) [PMID 32877691]; GLI1 (BioGRID) [PMID 26603838]; GNG5 (BioGRID) [PMID 31536960]; GOLT1B (IntAct/BioGRID) [PMID 26496610]; GOSR1 (BioGRID) [PMID 26344197]; GRB2 (IntAct/BioGRID) [PMID 31980649]; HACD1 (IntAct/BioGRID) [PMID 28330616]; HACD3 (BioGRID) [PMID 31536960]; HADHA (BioGRID) [PMID 31536960]; HADHB (BioGRID) [PMID 31536960]; HAX1 (BioGRID) [PMID 34079125]; HCCS (BioGRID) [PMID 34079125]; HDAC1 (BioGRID/HPRD) [PMID 15140878, 15173318, 24051437].
PHB2 interacts with HDAC2 (BioGRID/HPRD) [PMID 15140878]; HDAC3 (BioGRID/HPRD) [PMID 15140878]; HDAC5 (BioGRID/HPRD) [PMID 15140878, 21081666]; HDAC6 (BioGRID) [PMID 30009671, 35676659]; HDLBP (BioGRID) [PMID 36244648]; HECTD1 (BioGRID) [PMID 33711283]; HEXIM1 (BioGRID) [PMID 29845934]; HINT2 (BioGRID) [PMID 32877691]; HK1 (BioGRID) [PMID 34079125]; HMOX2 (BioGRID) [PMID 31536960]; HNF4A (BIND) [PMID 14988562]; HNRNPA1 (BioGRID) [PMID 25324306, 26344197]; HNRNPA3 (BioGRID) [PMID 26344197]; HRAS (IntAct) [PMID 30194290]; HSD17B4 (BioGRID) [PMID 31536960]; HSP90B1 (BioGRID) [PMID 31536960]; HSPA5 (BioGRID) [PMID 31536960, 36042349]; HSPA9 (BioGRID) [PMID 31536960, 34079125]; HSPB1 (BioGRID) [PMID 30669930]; HTT (IntAct) [PMID 17500595]; HUWE1 (BioGRID) [PMID 25147182]; IARS2 (BioGRID) [PMID 34079125]; ICAM1 (BioGRID) [PMID 31536960]; IDH1 (BioGRID) [PMID 26344197]; IFT88 (IntAct) [PMID 27173435].
PHB2 interacts with IGF1R (BioGRID) [PMID 24051437, 28555617]; IKBKE (IntAct) [PMID 17353931]; ILF3 (BioGRID) [PMID 22751105, 22939629, 31536960]; IMMT (BioGRID) [PMID 31536960, 34079125]; INSIG2 (BioGRID) [PMID 32322062]; ISG15 (BioGRID) [PMID 33024031]; ITFG1 (BioGRID) [PMID 25437307]; ITGA4 (BioGRID) [PMID 22623428]; ITPR3 (IntAct/BioGRID) [PMID 30021884]; JUN (IntAct) [PMID 25609649]; JUP (IntAct/BioGRID) [PMID 17353931]; KAT6A (BioGRID) [PMID 36180891]; KATNB1 (BioGRID) [PMID 37689310]; KIF14 (BioGRID) [PMID 31586073]; KIF20A (BioGRID) [PMID 31586073]; KIF23 (BioGRID) [PMID 31586073]; KLF16 (IntAct/BioGRID) [PMID 35140242]; KLF8 (IntAct/BioGRID) [PMID 35140242]; KPNA1 (BioGRID) [PMID 26052702]; KPNA2 (BioGRID) [PMID 26052702]; KPNA5 (BioGRID) [PMID 26052702]; KPNA6 (BioGRID) [PMID 26052702]; KRAS (IntAct/BioGRID) [PMID 30194290]; L1TD1 (IntAct) [PMID 25702638]; LACTB (BioGRID) [PMID 34079125].
PHB2 interacts with LARP7 (BioGRID) [PMID 29845934]; LDHB (BioGRID) [PMID 26344197]; LETM1 (BioGRID) [PMID 34079125]; LGALS1 (BioGRID) [PMID 26344197]; LGALS3BP (IntAct/BioGRID) [PMID 17353931]; LGALS9 (BioGRID) [PMID 31995728]; LMAN1 (BioGRID) [PMID 26344197]; LMBR1L (BioGRID) [PMID 31073040]; LMNA (BioGRID) [PMID 25948554]; LMNB1 (BioGRID) [PMID 35271311]; LONP1 (BioGRID) [PMID 32877691]; LRIF1 (BioGRID) [PMID 24981860]; LRPPRC (BioGRID) [PMID 34079125]; LRRC59 (BioGRID) [PMID 31536960]; LRRK2 (IntAct) [PMID 31046837]; LZTFL1 (BioGRID) [PMID 33961781]; MALL (BioGRID) [PMID 33961781]; MAP1LC3A (BioGRID) [PMID 28017329, 36223738, 36379251]; MAP1LC3B (IntAct/BioGRID) [PMID 20562859, 29416008, 31177901]; MAPT (IntAct) [PMID 35063084]; MARK2 (BioGRID) [PMID 33961781]; MAVS (BioGRID) [PMID 34079125]; MAX (BIND) [PMID 12808131]; MCC (IntAct) [PMID 17353931]; MCM2 (BioGRID) [PMID 25963833].
PHB2 interacts with MCM5 (BioGRID) [PMID 25963833]; MCU (BioGRID) [PMID 32877691]; MCUB (BioGRID) [PMID 32877691]; MCUR1 (BioGRID) [PMID 32877691]; MDC1 (BioGRID) [PMID 22990118]; MDH2 (BioGRID) [PMID 32877691]; MDM2 (BioGRID) [PMID 34185411]; MED20 (IntAct/BioGRID) [PMID 25281560]; MEF2A (BioGRID/HPRD) [PMID 15173318]; MEPCE (BioGRID) [PMID 29845934]; METTL14 (IntAct/BioGRID) [PMID 29507755]; METTL17 (BioGRID) [PMID 32877691]; MGST1 (BioGRID) [PMID 31536960]; MICALL2 (BioGRID) [PMID 36307841]; MICU1 (BioGRID) [PMID 34079125]; MICU2 (BioGRID) [PMID 34079125]; MIX23 (BioGRID) [PMID 34079125]; MMGT1 (IntAct/BioGRID) [PMID 26496610]; MMS19 (IntAct/BioGRID) [PMID 17353931]; MRPL11 (BioGRID) [PMID 32877691]; MRPL17 (BioGRID) [PMID 26344197]; MRPL2 (BioGRID) [PMID 26344197]; MRPL40 (BioGRID) [PMID 26344197]; MRPL58 (IntAct/BioGRID) [PMID 20186120]; MRPS18B (BioGRID) [PMID 32571933].
PHB2 interacts with MRPS31 (BioGRID) [PMID 34079125]; MT-CO2 (BioGRID) [PMID 31536960]; MTCH2 (BioGRID) [PMID 26344197, 31536960]; MTF1 (BioGRID) [PMID 28416769]; MTFR1 (BioGRID) [PMID 34079125]; MTFR1L (BioGRID) [PMID 34079125]; MTFR2 (BioGRID) [PMID 34079125]; MTNAP1 (BioGRID) [PMID 32877691]; MTRES1 (BioGRID) [PMID 32877691]; MTX1 (BioGRID) [PMID 34079125]; MTX2 (IntAct/BioGRID) [PMID 26496610]; MYC (BIND/IntAct/BioGRID) [PMID 12808131, 29467282, 35140242, 36424410]; MYH8 (IntAct) [PMID 17353931]; MYL12A (BioGRID) [PMID 31536960]; MYOD1 (BioGRID/HPRD) [PMID 15173318]; NAA50 (BioGRID) [PMID 34079125]; NAPA (IntAct) [PMID 28877994]; NAPG (IntAct) [PMID 28877994]; NCBP2 (IntAct) [PMID 32960270]; NCOR1 (BioGRID) [PMID 24051437]; NDN (IntAct/BioGRID) [PMID 32529326]; NDUFA2 (BioGRID) [PMID 26344197]; NDUFA8 (BioGRID) [PMID 31536960, 34079125]; NDUFA9 (BioGRID) [PMID 31536960]; NDUFAF4 (BioGRID) [PMID 34079125].
PHB2 interacts with NDUFB10 (BioGRID) [PMID 31536960]; NDUFB7 (BioGRID) [PMID 26344197]; NDUFB8 (BioGRID) [PMID 26344197, 31536960]; NDUFB9 (BioGRID) [PMID 31536960]; NDUFS1 (BioGRID) [PMID 31536960]; NDUFS2 (BioGRID) [PMID 31536960]; NDUFS3 (BioGRID) [PMID 31536960]; NDUFS5 (BioGRID) [PMID 31536960]; NDUFS7 (BioGRID) [PMID 31536960]; NDUFS8 (BioGRID) [PMID 26344197, 31536960]; NDUFV1 (BioGRID) [PMID 26344197, 31536960]; NDUFV3 (BioGRID) [PMID 34079125]; NELFCD (BioGRID) [PMID 17353931]; NIPSNAP1 (BioGRID) [PMID 31536960]; NIPSNAP2 (BioGRID) [PMID 31536960]; NLE1 (BioGRID) [PMID 37689310]; NLRP6 (BioGRID) [PMID 36223738]; NMRAL1 (IntAct/BioGRID) [PMID 26186194, 28514442, 31796584, 33961781]; NR2C2 (BioGRID) [PMID 30463901]; NR2F1 (BioGRID) [PMID 15140878]; NR2F2 (BioGRID) [PMID 15140878]; NRAS (IntAct) [PMID 30194290]; NSUN3 (IntAct/BioGRID) [PMID 30021884]; NTRK1 (BioGRID) [PMID 25921289]; NUDT19 (BioGRID) [PMID 34079125].
PHB2 interacts with NUP205 (IntAct/BioGRID) [PMID 17353931]; NUP93 (IntAct/BioGRID) [PMID 17353931]; OCIAD1 (IntAct/BioGRID) [PMID 30021884, 34079125]; OGDH (BioGRID) [PMID 31536960]; ONECUT1 (BIND) [PMID 14988562]; OPA1 (BioGRID) [PMID 34079125]; OTUB1 (IntAct) [PMID 26752685]; P2RY6 (IntAct/BioGRID) [PMID 30833792]; PAGE4 (BioGRID) [PMID 32698014]; PAK2 (HPRD) [PMID 16374509]; PARL (BioGRID) [PMID 31177901]; PAXIP1 (BioGRID) [PMID 22990118]; PCCB (BioGRID) [PMID 31536960]; PCDHGC3 (IntAct) [PMID 32814053]; PDCL (BioGRID) [PMID 34079125]; PDE2A (BioGRID) [PMID 33087821]; PDHA1 (BioGRID) [PMID 31536960, 34079125]; PDHB (BioGRID) [PMID 31536960]; PDXDC1 (IntAct/BioGRID) [PMID 17353931]; PFAS (IntAct) [PMID 17353931]; PGAM5 (BioGRID) [PMID 31177901, 31536960, 34079125]; PHB1 (IntAct/BioGRID) [PMID 17932104, 20959514, 24981860, 26344197, 27025967, 28017329 and 4 more]; PHGDH (IntAct/BioGRID) [PMID 28877994, 35271311]; PIAS1 (BioGRID) [PMID 34537242]; PIH1D1 (BioGRID) [PMID 28515276].
PHB2 interacts with PINK1 (BioGRID) [PMID 31300519]; PLCB1 (IntAct/BioGRID) [PMID 30021884]; PLD6 (BioGRID) [PMID 35007762]; PLEKHA4 (BioGRID) [PMID 31091453]; PLEKHA7 (IntAct) [PMID 28877994]; PMPCA (BioGRID) [PMID 32877691]; POR (BioGRID) [PMID 31536960]; POTEE (BioGRID) [PMID 34079125]; PPARG (BioGRID) [PMID 11877444]; PPP1CA (BioGRID) [PMID 28555617]; PPP2R1A (IntAct) [PMID 17353931]; PRC1 (BioGRID) [PMID 31586073]; PRKAB2 (IntAct) [PMID 24625528]; PRKCA (BioGRID) [PMID 28555617]; PRKN (BioGRID) [PMID 31177901, 35256949, 35509820, 36379251]; PRPF8 (BioGRID) [PMID 28515276]; PSMA3 (BioGRID) [PMID 30009671]; PSMC3 (BioGRID) [PMID 26344197]; PTAR1 (BioGRID) [PMID 34079125]; PTBP1 (BioGRID) [PMID 26344197]; PTEN (BioGRID) [PMID 31685992]; PTMA (BIND/BioGRID/HPRD) [PMID 10938099, 12943695]; PTPN1 (IntAct/BioGRID) [PMID 26496610]; RAB11A (IntAct/BioGRID) [PMID 26496610]; RAB11B (BioGRID) [PMID 26344197].
PHB2 interacts with RAB1A (BioGRID) [PMID 31536960]; RAB2A (IntAct/BioGRID) [PMID 26496610]; RAB4A (BioGRID) [PMID 37232246]; RAB5C (IntAct/BioGRID) [PMID 26496610]; RAB5IF (BioGRID) [PMID 31536960]; RAB7A (IntAct/BioGRID) [PMID 26496610, 31536960]; RAC1 (IntAct/BioGRID) [PMID 31980649]; RAF1 (BioGRID) [PMID 36244648]; RALB (IntAct/BioGRID) [PMID 31980649]; RAPGEF2 (IntAct) [PMID 17353931]; RBM39 (BioGRID) [PMID 34079125]; RBM45 (IntAct/BioGRID) [PMID 26979993]; RC3H1 (BioGRID) [PMID 23663784]; RC3H2 (BioGRID) [PMID 23663784]; RECQL4 (BioGRID) [PMID 29229926]; RELA (IntAct) [PMID 14743216]; RFXANK (IntAct/BioGRID) [PMID 25752541]; RHOG (BioGRID) [PMID 31871319]; RHOT2 (BioGRID) [PMID 34079125]; RIC3 (IntAct/BioGRID) [PMID 26186194, 28514442, 33961781]; RIGI (BioGRID) [PMID 32513696]; RIN3 (IntAct/BioGRID) [PMID 32552912]; RIPK2 (IntAct/BioGRID) [PMID 17353931]; RNF11 (BioGRID) [PMID 31985874]; RNF181 (BioGRID) [PMID 29511261].
PHB2 interacts with RNF185 (BioGRID) [PMID 17558393]; RNF2 (BioGRID) [PMID 18629613, 24457600]; RNF4 (BioGRID) [PMID 29180619]; RNF8 (BioGRID) [PMID 35831895]; RPN1 (IntAct) [PMID 28877994]; RPRD1B (IntAct) [PMID 28877994]; RPSA (IntAct) [PMID 28877994]; RPUSD3 (BioGRID) [PMID 32877691]; RRBP1 (IntAct) [PMID 28877994]; RRP1B (IntAct) [PMID 20926688]; RSPRY1 (IntAct) [PMID 28877994]; RUFY1 (BioGRID) [PMID 36282215]; RUNX3 (IntAct/BioGRID) [PMID 17353931]; SAFB (IntAct) [PMID 28877994]; SCCPDH (BioGRID) [PMID 31536960]; SDC4 (IntAct) [PMID 28877994]; SEC13 (IntAct) [PMID 28877994]; SEC23A (IntAct) [PMID 28877994]; SEC23B (IntAct) [PMID 28877994]; SEC24C (IntAct) [PMID 28877994]; SEH1L (IntAct) [PMID 28877994]; SEMA7A (IntAct) [PMID 28877994]; SEPHS1 (IntAct) [PMID 28877994]; SEPTIN2 (IntAct) [PMID 28877994]; SEPTIN7 (IntAct) [PMID 28877994].
PHB2 interacts with SERINC3 (IntAct/BioGRID) [PMID 17353931]; SERPINH1 (IntAct) [PMID 28877994]; SET (IntAct) [PMID 28877994]; SETD1A (IntAct) [PMID 28877994]; SF1 (IntAct) [PMID 28877994]; SFPQ (IntAct) [PMID 28877994]; SFXN1 (BioGRID) [PMID 31536960, 34079125]; SGF29 (IntAct) [PMID 28877994]; SGTA (IntAct) [PMID 28877994]; SH3GL1 (IntAct) [PMID 28877994]; SH3KBP1 (IntAct) [PMID 28877994]; SHARPIN (IntAct/BioGRID) [PMID 30561431]; SHKBP1 (IntAct) [PMID 28877994]; SIPA1L3 (IntAct) [PMID 28877994]; SIRT2 (IntAct/BioGRID) [PMID 17353931]; SLBP (IntAct) [PMID 28877994]; SLC15A3 (IntAct/BioGRID) [PMID 30833792]; SLC16A11 (IntAct) [PMID 28666119]; SLC25A12 (IntAct/BioGRID) [PMID 31767682, 32877691, 34079125]; SLC25A13 (BioGRID) [PMID 34079125]; SLC25A24 (BioGRID) [PMID 31536960]; SLC25A3 (BioGRID) [PMID 31536960]; SLC25A51 (BioGRID) [PMID 32877691]; SLC30A9 (BioGRID) [PMID 34079125]; SLC3A2 (IntAct) [PMID 17353931].
PHB2 interacts with SMCR8 (BioGRID) [PMID 34079125]; SMIM12 (BioGRID) [PMID 34079125]; SMN1 (IntAct) [PMID 28877994]; SMN2 (IntAct) [PMID 28877994]; SMTN (IntAct) [PMID 28877994]; SNAI1 (BioGRID) [PMID 29331416]; SNAP29 (BioGRID) [PMID 34079125]; SNRNP70 (IntAct) [PMID 28877994]; SNW1 (IntAct) [PMID 28877994]; SNX6 (BioGRID) [PMID 34079125]; SNX9 (IntAct) [PMID 28877994]; SORBS1 (IntAct) [PMID 28877994]; SORBS2 (IntAct) [PMID 28877994]; SOX5 (IntAct/BioGRID) [PMID 35140242]; SPINT1 (IntAct) [PMID 28877994]; SPOP (BioGRID) [PMID 32905556]; SPTAN1 (IntAct) [PMID 28877994]; SPTBN1 (IntAct) [PMID 28877994]; SQSTM1 (IntAct/BioGRID) [PMID 28877994, 29416008, 36223738]; SRC (IntAct) [PMID 28877994]; SRRM2 (IntAct) [PMID 28877994]; SRRT (IntAct) [PMID 28877994]; SSBP1 (IntAct) [PMID 22453275]; SSR1 (IntAct/BioGRID) [PMID 26344197, 28877994]; STAU1 (BioGRID) [PMID 23125841].
PHB2 interacts with STOM (IntAct/BioGRID) [PMID 27173435]; STOML2 (IntAct/BioGRID) [PMID 26344197, 28877994]; STON2 (IntAct) [PMID 28877994]; SURF1 (BioGRID) [PMID 32877691]; SUZ12 (BioGRID) [PMID 24457600]; TAF1 (BIND) [PMID 12808131]; TAF15 (BioGRID) [PMID 29884807]; TARDBP (BioGRID) [PMID 29715546]; TBRG4 (BioGRID) [PMID 32877691]; TDRKH (BioGRID) [PMID 34079125]; TEAD3 (IntAct/BioGRID) [PMID 21988832]; TEX10 (BioGRID) [PMID 30021884]; TFAM (IntAct) [PMID 22453275]; TFCP2 (BioGRID) [PMID 31501420]; TFE3 (IntAct/BioGRID) [PMID 17353931]; TIMM13 (BioGRID) [PMID 34079125]; TIMM17B (BioGRID) [PMID 34079125]; TIMM50 (IntAct/BioGRID) [PMID 17353931, 34079125]; TIMM8A (BioGRID) [PMID 34079125]; TIMM8B (BioGRID) [PMID 34079125]; TIMMDC1 (BioGRID) [PMID 34079125]; TMEM41B (BioGRID) [PMID 30352685]; TMEM63B (IntAct/BioGRID) [PMID 26496610]; TMEM70 (BioGRID) [PMID 32877691]; TMPO (IntAct/BioGRID) [PMID 26496610].
PHB2 interacts with TNFAIP8L1 (BioGRID) [PMID 35152003]; TNIP2 (BioGRID) [PMID 27609421]; TOMM22 (BioGRID) [PMID 31536960, 34079125]; TOMM40 (BioGRID) [PMID 26344197, 31536960]; TOMM5 (BioGRID) [PMID 31536960]; TOMM70 (BioGRID) [PMID 34079125]; TPTE (IntAct/BioGRID) [PMID 27432908, 28330616]; TRAF6 (IntAct) [PMID 17353931]; TRAP1 (BioGRID) [PMID 34079125]; TRIM28 (BioGRID) [PMID 29955894]; TRIM29 (BioGRID) [PMID 26381412]; TRIM31 (BioGRID) [PMID 34650049]; TRIM37 (BioGRID) [PMID 33194618]; TRIM5 (BioGRID) [PMID 35545034]; TRIM67 (BioGRID) [PMID 36215168]; TRUB2 (BioGRID) [PMID 32877691]; TSC22D1 (IntAct) [PMID 17353931]; TSFM (BioGRID) [PMID 32877691]; TTC19 (BioGRID) [PMID 34079125]; TUBB (BioGRID) [PMID 26344197]; TUBB4B (BioGRID) [PMID 26344197]; TUFM (BioGRID) [PMID 22939629]; U2AF2 (BioGRID) [PMID 26641092]; UBE2M (BioGRID) [PMID 28581483]; UBL4A (BioGRID) [PMID 23246001].
PHB2 interacts with UFL1 (BioGRID) [PMID 32807901]; UNC93B1 (IntAct/BioGRID) [PMID 30833792]; UNK (BioGRID) [PMID 25737280]; UPF2 (BIND/IntAct/BioGRID/HPRD) [PMID 15231747]; UQCC6 (BioGRID) [PMID 34079125]; UQCRC1 (BioGRID) [PMID 22939629, 31536960]; UQCRC2 (BioGRID) [PMID 31536960]; UQCRH (BioGRID) [PMID 31536960]; UQCRQ (BioGRID) [PMID 31536960]; USP15 (IntAct/BioGRID) [PMID 17353931, 28276505]; USP30 (BioGRID) [PMID 34079125]; VAPA (IntAct/BioGRID) [PMID 26344197, 26496610]; VCAM1 (IntAct/BioGRID) [PMID 19738201, 22623428]; VCP (BioGRID) [PMID 35562734]; VDAC1 (BioGRID) [PMID 26344197]; VDAC2 (BioGRID) [PMID 26344197, 31536960]; VDAC3 (BioGRID) [PMID 26344197, 31536960]; VHL (BioGRID) [PMID 35205757]; VIRMA (BioGRID) [PMID 29507755]; WDR5 (BioGRID) [PMID 33022573, 37689310]; WSB2 (BioGRID) [PMID 37689310]; WWP1 (BioGRID) [PMID 35264565]; WWP2 (BioGRID) [PMID 31048545]; XIAP (IntAct/BioGRID) [PMID 26186194, 28514442, 33961781]; XRCC3 (IntAct/BioGRID) [PMID 26496610].
PHB2 interacts with XRCC6 (BioGRID) [PMID 30585729]; YAP1 (BioGRID) [PMID 25796446, 31501420]; YIPF5 (IntAct/BioGRID) [PMID 26496610]; YKT6 (BioGRID) [PMID 34079125]; YME1L1 (BioGRID) [PMID 34079125]; ZBTB2 (BioGRID) [PMID 33301849]; ZC3H18 (BioGRID) [PMID 29298432]; ZC3H7A (BioGRID) [PMID 30995489]; ZNF598 (BioGRID) [PMID 28685749]; ZNF703 (IntAct) [PMID 21328542]; ZNF746 (BioGRID) [PMID 25315684]; ZNF782 (BioGRID) [PMID 31536960]; ZRANB1 (BioGRID) [PMID 35944360].
PHB2 is in a complex with HAX1 (CORUM) [PMID 17008324]; PHB1 (IntAct/CORUM) [PMID 14681455, 17008324, 18339324, 20959514, 30669391]; SLC25A5 (CORUM) [PMID 17008324]; VDAC2 (CORUM) [PMID 17008324].